Compound: metolazone
Species: Homo sapiens
Database: DSigDB
Evidence: PubChem bioassay activity

Targets (1):
- ABCB1 (ATP binding cassette subfamily B member 1)
